regulation of mRNA stability
Bos taurus, Gene Ontology annotations

Any process that modulates the propensity of mRNA molecules to degradation. Includes processes that both stabilize and destabilize mRNAs.

Identifier: GO:0043488
Parent terms: is a regulation of RNA stability; is a regulation of mRNA catabolic process
Child terms with annotated genes: regulation of mitochondrial mRNA stability (7); mRNA stabilization (39); mRNA destabilization (55); regulation of nuclear-transcribed mRNA catabolic process, deadenylation-dependent decay (18); regulation of 3'-UTR-mediated mRNA stabilization (8)
Aspect: biological process
Evidence codes: IBA biological aspect of ancestor; IEA electronic annotation; ISS sequence or structural similarity

Genes annotated directly (9):
- DHX36 (DEAH-box helicase 36): involved in, ISS; IEA
- PUM1 (pumilio RNA binding family member 1): involved in, IBA; IEA
- KHSRP (KH-type splicing regulatory protein): involved in, IBA
- APEX1 (apurinic/apyrimidinic endodeoxyribonuclease 1): involved in, IEA; ISS
- YTHDF2 (YTH N6-methyladenosine RNA binding protein F2): involved in, ISS; IEA
- FXR2 (FMR1 autosomal homolog 2): involved in, IBA
- ZFP36 (ZFP36 ring finger protein): involved in, IEA; ISS
- FXR1 (FMR1 autosomal homolog 1): involved in, IBA
- ZC3H14 (zinc finger CCCH-type containing 14): involved in, IEA; IBA

Genes annotated directly: involved in, IEA (16):
- CARHSP1 (calcium regulated heat stable protein 1)
- DCP2 (decapping mRNA 2)
- ELAVL1 (ELAV like RNA binding protein 1)
- HNRNPD (heterogeneous nuclear ribonucleoprotein D)
- METTL16 (methyltransferase 16, RNA N6-adenosine)
- PIAS4 (protein inhibitor of activated STAT 4)
- PUM2 (pumilio RNA binding family member 2)
- RBM33 (RNA binding motif protein 33)
- RC3H1 (ring finger and CCCH-type domains 1)
- SAMD4A (sterile alpha motif domain containing 4A)
- SAMD4B (sterile alpha motif domain containing 4B)
- VIM (vimentin)
- YTHDF1 (YTH N6-methyladenosine RNA binding protein F1)
- YTHDF3 (YTH N6-methyladenosine RNA binding protein F3)
- ZFP36L1 (ZFP36 ring finger protein like 1)
- ZFP36L2 (ZFP36 ring finger protein like 2)

Further genes annotated to more specific terms (86):
ADARB2, AGO2, AGO3, ALKBH5, ANGEL2, ARID5A, AXIN2, CNOT1, CNOT3, CNOT7, CNOT9, CPEB3, CRYZ, CSDE1, DCP1A, DCP1B, DCPS, DHX9, DIS3L2, DND1, E2F1, ELAVL4, FAM76B, FASTK, FASTKD1,
FASTKD2, FASTKD3, FASTKD4, FASTKD5, FTO, GTSF1, IGF2BP1, IGF2BP3, IKBKE, LARP1, LARP4B, LSM1, MEIOC, METTL14, MOV10, NANOS1, NANOS2, NANOS3, NICOL1, NOCT, NRDE2, PABPC1, PABPN1L, PAN2, PAN3,
PARN, PATL1, PATL2, PDE12, PIWIL1, PIWIL2, PNLDC1, PNPT1, PRRC2A, QKI, RBM47, RC3H2, RIDA, ROCK1, SYNCRIP, TARDBP, TENT4A, TENT4B, TENT5B, TENT5C, TENT5D, THRAP3, TIRAP, TNRC6B, TNRC6C,
TRAF2, TRAF3IP2, TRAF5, TUT1, TUT4, TUT7, VIP, YBX1, ZC3H12A, ZC3H12B, ZC3H12D
